# ZNF568 (zinc finger protein 568)

Organism: Homo sapiens
Source: ChEA3 tissue library, heart
Content: genes co-expressed with the factor in samples of this tissue

Co-expressed genes (300):
ZNF234, ZNF562, UBR2, ANKAR, PUS10, USP45, ZNF250, NPHP3, ZNF283, SCAF11, MAP3K2, MYO9A, MAP4K3, ZNF782, ZNF510, ATRX, CEP112, EEA1, MKLN1, CAMSAP2, TTC21B, RUFY2, ASH1L, STK3, ZNF426,
DNAJC24, TRAPPC8, HCFC2, ZNF26, UBR5, MBD5, TCEANC2, ZNF780A, FNIP1, N4BP2L2, VCPIP1, ZNF559, TCEANC, STRN3, SPG11, HERC1, USP8, MYCBP2, SPAG9, CEP350, ZNF527, TRPM7, ZFP14, ZNF585B, DDX60L,
GTPBP10, LATS1, ARFGEF1, B3GALNT2, ZNF407, CEP43, REV3L, TUT4, ZNF37A, RAPGEF6, ZSCAN30, ZNF451, GK5, BDP1, TENT2, ZNF224, ANKRD26, BLTP1, PIK3C3, ZNF431, POLK, AKAP9, ECPAS, CCDC186, BIRC6,
FAM221A, DENND4C, LTN1, ATAD2B, USP25, WDFY3, HEATR5B, PLCB1, ZNF461, UBR1, ZNF654, SLC25A16, BRD10, MLH3, SMAD2, TDRD3, PHC3, FGD4, KLRD1, CLN5, SCAF8, LNPEP, AGO3, HYKK, TMEM212,
LRRC57, MIER1, ANGEL2, EML1, RBMS3, CHM, ZNF793, HECTD1, ZNF557, ZNF546, ANKRD44, APC, GNL3L, KIN, TRAPPC2, ZNF233, MED23, HTN3, MAP3K4, PAN3, ASB3, SPICE1, RFTN2, TMEM131L, SOS1,
SETX, IFT172, CYB5R5, INVS, ZNF354C, ZFAND4, GDAP2, SLC60A2, NPFFR1, CLK4, ZFP82, VPS8, DDHD2, ESR1, CEP44, ZNF91, MAGI1, HERC4, STAG1, ATM, EFCAB6, ZNF333, ZHX1, MTO1, XIAP,
GON4L, MACF1, DNAJC13, BMPR2, SOS2, GIGYF2, MIA3, ZNF17, ZNF780B, ZNF619, C6orf163, IKZF2, HACE1, KRIT1, CDC27, NUFIP2, NAPG, LNPK, NOM1, TASOR, MCM9, ZNF470, CHD6, DDX60, SENP7,
EMSY, ZFYVE16, ATP11B, NEK1, KLF12, ZNF621, ZFYVE26, ANKRD17, ZNF570, TRMT10B, GPALPP1, NAA16, PCNX1, ZNF7, ARNT, ZNF829, ZNF674, ZBTB25, TRIM4, SPEF2, INTS8, UBN2, VPS13B, RORA, PLEKHA3,
ALS2, ZC3H12C, RSPH3, KMT2E, ZMYM6, SMG1P3, OPHN1, ZNF101, SNX13, RUFY3, CDK13, ZBED6, CHD9, CDKAL1, FSD1L, CENPC, SLC12A2, GFOD2, ZNF788P, DNAJC16, RP11-176H8.1, UBE4A, ALPK1, PDE12, ATF2,
ZNF37BP, MLANA, ZCCHC4, CEP192, ARHGAP5, USP34, ZNF285, GLIPR1L2, PDE6A, RABEP1, FOXP2, BLTP3B, AKAP11, DCLRE1C, TMEM192, C8orf44, SECISBP2L, ARFGEF2, PIK3R4, ZFX, PCM1, CRYBG3, DOP1A, ABCC9, NBAS,
CNTLN, CCDC122, ERCC6L2, KCTD18, ATF7IP, ZNF226, COBLL1, ZNF726, RBBP5, RAPGEF2, MRPL42, LEMD3, TMEM213, ZNF268, PLXNC1, RSBN1, NCOR1, HOOK3, ADGRB3, SMC5, TPP2, MORC3, KATNAL1, SLC10A7, PDE8A,
RBM26, LMBRD2, CSNK1G3, EFHC1, KMT2C, TFDP2, RANBP2, SAG, NCBP1, ZNF791, TBC1D8B, MFN1, ICE2, RP11-536C10.3, COG3, FRRS1, ZSCAN20, AGO4, IPO8, SYNE2, ZNF841, PDS5B, CNTRL, VPS54, LPP
